Relations of Homo sapiens ATP4A in MSigDB transcription factor motif sets, through Pathway Commons

ATP4A has its expression controlled by DBP; FOXA1; REPIN1; TFAP4.